Organism: Xenopus tropicalis
Source: Alliance of Genome Resources disease annotations
Evidence codes: IEA electronic annotation

Associated genes (23):
- aldh1a2 (aldehyde dehydrogenase 1 family member A2): implicated via orthology, IEA based on Aldh1a2 (Mmu)
- arvcf (ARVCF, delta catenin family member): implicated via orthology, IEA based on ARVCF (Hsa)
- chrd (chordin, gene 1): implicated via orthology, IEA based on Chrd (Mmu)
- crkl (v-crk avian sarcoma virus CT10 oncogene homolog-like): implicated via orthology, IEA based on Crkl (Mmu)
- dicer1 (dicer 1, ribonuclease III): implicated via orthology, IEA based on Dicer1 (Mmu)
- dock1 (dedicator of cytokinesis 1): implicated via orthology, IEA based on Dock1 (Mmu)
- dvl1 (dishevelled segment polarity protein 1): implicated via orthology, IEA based on DVL1 (Hsa), DVL1P1 (Hsa)
- ess2 (ess-2 splicing factor homolog): implicated via orthology, IEA based on ess-2 (Cel)
- fgf8 (fibroblast growth factor 8): implicated via orthology, IEA based on Fgf8 (Mmu)
- foxn1 (forkhead box N1): implicated via orthology, IEA based on Foxn1 (Mmu)
- hoxa3 (homeobox A3): implicated via orthology, IEA based on Hoxa3 (Mmu)
- kat6a (K(lysine) acetyltransferase 6A): implicated via orthology, IEA based on Kat6a (Mmu)
- mrpl15 (mitochondrial ribosomal protein L15): implicated via orthology, IEA based on mRpL15 (Dme)
- mrpl40 (mitochondrial ribosomal protein L40): implicated via orthology, IEA based on mRpL40 (Dme)
- ndst1 (N-deacetylase/N-sulfotransferase (heparan glucosaminyl) 1): implicated via orthology, IEA based on Ndst1 (Mmu)
- plxnd1 (plexin D1): implicated via orthology, IEA based on Plxnd1 (Mmu)
- slc25a1 (solute carrier family 25 member 1): implicated via orthology, IEA based on sea (Dme)
- tbx1 (T-box 1): implicated via orthology, IEA based on TBX1 (Hsa), Tbx1 (Mmu), tbx1 (Dre)
- tgfbr2 (transforming growth factor beta receptor 2): implicated via orthology, IEA based on Tgfbr2 (Mmu)
- ufd1 (ubiquitin recognition factor in ER associated degradation 1): implicated via orthology, IEA based on UFD1 (Hsa)
- vegfa (vascular endothelial growth factor A): implicated via orthology, IEA based on Vegfa (Mmu)
- vegfb (vascular endothelial growth factor B): implicated via orthology, IEA based on Vegfa (Mmu)
- znf366 (zinc finger protein 366): implicated via orthology, IEA based on Zfp366 (Mmu)

Disease: DiGeorge syndrome
A syndrome that has material basis in a large deletion of the chromosome 22q11.2 region which includes the DGS gene needed for development of the thymus and related glands with subsequent lack of T-cell production.
Identifier: DOID:11198
Synonyms: 22q11.2 deletion syndrome; 22q11.2DS; autosomal dominant Opitz G Bbb syndrome; chromosome 22q11.2 deletion syndrome; DGS; DiGeorge's syndrome
Parent terms: is a autosomal dominant disease; is a 22q11 Deletion Syndrome
